Organism: Homo sapiens
Source: Harmonizome
Biomolecular interactions between metabolites and proteins, such as processing enzymes, curated from literature

ENPP2 (LysoPE(0:0/18:0))
ADRA1A, ADRA1B, ADRA1D (Dapiprazole)
ACOT2, ACOT7 (8Z,11Z,14Z-eicosatrienoyl-CoA)
ABCB1, ABCB11, CYP3A4 (Clofazimine)
GAA, GANC, GLA, MGAM, SI (Sucrose; Sucrose is a disaccharide formed by glucose and fructose units joined by an acetal oxygen bridge from hemiacetal of glucose to the hemiketal of the fructose. (Chemical Entities of Biological Interest Ontology, CHEBI_17992))
UROD (Coproporphyrinogen I; A coproporphyrinogen that has formula C36H44N4O8. (Chemical Entities of Biological Interest Ontology, CHEBI_28607))
CA1, CA2, SLC12A1, SLC12A2, SLC12A3 (Quinethazone)
ADRB1, ADRB2, ADRB3 (Arbutamine)
CYP24A1, CYP3A4, UGT1A4, VDR (Paricalcitol)
MAOA, MAOB (Isocarboxazid)
LPGAT1 (PG(18:2(9Z,12Z)/20:4(5Z,8Z,11Z,14Z)))
CYP1A2, CYP2C19, CYP3A4, MTNR1A, MTNR1B (Ramelteon)
CYP3A4, PRNP, SLC22A11, SLC22A6, SLC22A7 (Tetracycline; A broad-spectrum polyketide antibiotic produced by the Streptomyces genus of actinobacteria. (Chemical Entities of Biological Interest Ontology, CHEBI_27902))
CYP2A6, CYP2C19, CYP2C8, CYP2C9, CYP3A4 (Zidovudine; A pyrimidine 2',3'-dideoxyribonucleoside compound having a 3'-azido substituent and thymine as the nucleobase. (Chemical Entities of Biological Interest Ontology, CHEBI_10110))
CYP3A4, SLC6A2, SLC6A3, SLC6A4 (Sibutramine)
ENPP2 (LysoPE(0:0/22:5(7Z,10Z,13Z,16Z,19Z)))
BCHE, CHRNA10, GRIN3A, HTR3A, SCN10A, SLC6A3 (Chloroprocaine; Procaine in which one of the hydrogens ortho- to the carboxylic acid group is substituted by chlorine. It is used as its monohydrochloride salt as a local anaesthetic, particularly for oral surgery. It has the advantage over lidocaine of constricting blood vessels, so reducing bleeding. (Chemical Entities of Biological Interest Ontology, CHEBI_3636))
MTR, MTRR, PRMT5 (Cob(II)alamin; A cobalamin in which the central cobalt atom has an oxidation state of +2. (Chemical Entities of Biological Interest Ontology, CHEBI_16304))
ACE, ACE2, SLC15A1, SLC15A2 (Moexipril)
HYKK, PHYKPL (5-phosphonooxy-L-lysine)
CYP1A1, CYP1B1, CYP2C8, CYP2C9, CYP2D6, HNMT (Amodiaquine)
AOC2, AOC3 (N-Methylputrescine; An N-monosubstituted putrescine where the N-substituent is methyl. (Chemical Entities of Biological Interest Ontology, CHEBI_17166))
FGF1, FGF2, FGF4 (Pentosan Polysulfate)
HRH1, SLC6A3 (Diphenylpyraline)
AOC2, AOC3, DDC, MAOA, MAOB (1-Phenylethylamine; A phenylethylamine that is ethylamine substituted by a phenyl group at position 1. (Chemical Entities of Biological Interest Ontology, CHEBI_670))
AR, BCHE, NR3C2, PGR, PTGS2 (Drospirenone)
SLC22A11, SLC22A6, SLC22A7 (Cefamandole)
ESR1 (Dienestrol)
MTR (5-Methyltetrahydropteroyltri-L-glutamate; A peptide anion arising from deprotonation of all four carboxy groups of 5-methyltetrahydropteroyltri-L-glutamic acid; major species at pH 7.3. (Chemical Entities of Biological Interest Ontology, CHEBI_58207))
EPHX1 (Bromobenzene-3,4-dihydrodiol; An organic hydroxy compound that has formula C6H7BrO2. (Chemical Entities of Biological Interest Ontology, CHEBI_34588))

Collection: HMDB Metabolites of Enzymes
